Organism: Homo sapiens
Source: miEAA, NPInter precursor

microRNAs (2):
- hsa-mir-6838
- hsa-mir-107

microRNA set: NONHSAG005928
